# PD129717

Organism: Homo sapiens
Source: Probes & Drugs

Targets (7):
- MMP1 (matrix metallopeptidase 1): biochemical pActivity 7.48
- MMP12 (matrix metallopeptidase 12): biochemical pActivity 8.11
- MMP13 (matrix metallopeptidase 13): biochemical pActivity 8.35
- MMP2 (matrix metallopeptidase 2): biochemical pActivity 7.96
- MMP3 (matrix metallopeptidase 3): biochemical pActivity 7.42
- MMP8 (matrix metallopeptidase 8): biochemical pActivity 7.64
- MMP9 (matrix metallopeptidase 9): biochemical pActivity 7.57
